Organism: Rattus norvegicus
Source: Gene Ontology annotations
Aspect: biological process
Evidence codes: IEA electronic annotation; ISO sequence orthology

Genes annotated directly (1):
- Paox (polyamine oxidase): involved in, IEA; ISO

GO term: positive regulation of spermidine biosynthetic process
Any process that activates or increases the frequency, rate or extent of spermidine biosynthetic process.
Identifier: GO:1901307
Synonyms: activation of spermidine anabolism; activation of spermidine biosynthesis; activation of spermidine formation; activation of spermidine synthesis; positive regulation of spermidine anabolism; positive regulation of spermidine biosynthesis
Parent terms: is a positive regulation of biosynthetic process; is a positive regulation of amine metabolic process; is a regulation of spermidine biosynthetic process
Regulates: positively regulates spermidine biosynthetic process
